Gene list: PMC8369408-NIHMS1727018-supplement-5.xlsx-BRAF Lengthening 10kbTSS-BRAF BRAF
Species: Homo sapiens
Database: Enrichr library Rummagene kinases
Study: PMC8369408
Set type: gene sets mined from supplementary tables of open-access papers
Resource: https://rummagene.com/

Genes (10):
- BTG1 (BTG anti-proliferation factor 1)
- DHX16 (DEAH-box helicase 16)
- MEIS2 (Meis homeobox 2)
- NRM (nurim)
- PAX5 (paired box 5)
- PAX6 (paired box 6)
- PPP1R18 (protein phosphatase 1 regulatory subunit 18)
- RCN1 (reticulocalbin 1)
- RNF220 (ring finger protein 220)
- TRIB1 (tribbles pseudokinase 1)
